# GBF2 (G-box binding factor 2) (part 1 of 2)

Organism: Arabidopsis thaliana
Source: UniBind robust binding sites
Method: ChIP-seq peaks with a well-placed motif match, within 1000 bases of a transcription start site

Genes with a site, most supported first (5101):
LHY, KCS1, CIPK9, AT1G01170, AT1G01180, AT1G04013, MIR165a, AT1G01240, AT1G01250, ETC1, AT1G01390, TBL25, AT1G01453, LEA14, ACS2, AT1G01490, ASG4, AT1G01540, BPS1, PIP1C, AT1G01630, AT1G01670, AT1G01710, ATAF1, AT1G04043,
AT1G01830, AT1G01840, AT1G02030, AT1G02040, SPL8, AT1G02067, HFR1, AT1G02350, AT1G02590, AT1G02600, AT1G02660, AT1G02670, AT1G02700, AT1G02813, AT1G02816, NLA, TPK1, GSTF6, AT1G03030, AT1G03040, AT1G03050, SPI, MCCA, RAB28, PSAD-2,
AT1G03220, AT1G03230, AT1G03260, AT1G03270, AT1G03290, AT1G03440, NET3A, AT1G03520, PSB27, AT1G03620, POR C, GRXS13, ABCI19, AT1G03982, AT1G03990, AT1G04000, ABCC5, AT1G04243, AT1G04140, TPR3, AT1G04200, AT1G04247, KCS2, RPS15, ERF14,
c-NAD-MDH1, AT1G04420, AT1G04445, AT1G04500, KAB1, AT1G04770, TUA4, AT1G04830, SPS3F, PDIL2-2, AT1G04985, MAPKKK18, HDG2, AT1G05350, KMS2, OFP12, NTMC2T2.1, UGT75B2, CALS1, UGT74E2, AT1G05870, SKIP16, AT1G06120, ORA59, AT1G04447,
AT1G06170, AT1G06360, FTSH8, PDS1, PSBP-1, GAUT6, AT1G04507, AT1G04513, PLA-I{gamma}1, AT1G07030, AT1G07050, MIR847, AT1G07080, LSH6, AT1G07135, MAPKKK13, AT1G07175, NDA1, AT1G07210, UGT71C4, AT1G04573, AT1G07380, RLP1, HAI2, AT1G07480,
AT1G07500, ftsh10, AT1G04593, TRFL2, AT1G07590, MT1A, AT1G04607, PLL5, AT1G07650, DSI-1VOC, AT1G07660, ECA4, AT1G07870, RNL, AT1G07930, NF-YC10, AT1G07985, AT1G08040, AXS2, AT1G08210, AT1G08230, TGA9, CPNIFS, ENODL18, THA1,
CSD1, H2AXA, AT1G08890, NF-YC9, PGSIP5, BIP3, RBOHB, AT1G09176, SARA1A, CRT1b, GolS3, AT1G09470, AT1G09480, AT1G09520, MYB61, AT1G09750, AT1G04723, ATP-PRT2, AT1G09812, XBCP3, AT1G04753, AT1G09980, AT1G10020, BCAT-2, AT1G10090,
AT1G10150, AT1G10225, AT1G04783, AT1G10280, AT1G10350, ERD9, AT1G10400, PP2A-2, AT1G10440, SNL6, PUB18, PRS3, AT1G10740, SEX1, FD1, AT1G10990, MLO4, AT1G11010, AT1G11020, AT1G11175, SCAMP2, AT1G11210, AT1G11230, AT1G11380, AT1G11480,
AT1G11592, AT1G11593, AT1G11700, AT1G04873, SS3, AT1G11785, ADT1, GLX1, SRS, AT1G04913, AT1G11880, SEC22, AT1G11960, AT1G11970, AT1G12030, AT1G12120, AT1G12130, FMO, ATBETAFRUCT4, AT1G04943, AT1G04947, ACR8, AT1G12460, AT1G12500, AT1G04963,
AT1G12600, AT1G12630, RBL6, AT1G12760, AT1G12800, AT1G12850, SCRM2, AT1G12990, CYP71B2, AT1G13640, AFP2, AT1G13820, AT1G14010, AT1G14020, UCP3, PnsL2, AT1G14200, AT1G14205, AT1G14345, AT1G05067, AT1G05073, UTR3, MIOX1, THH1, AT1G14600,
AT1G14640, AT1G05127, HMGA, AT1G15060, LPP2, AT1G15140, AT1G15150, AT1G15165, AT1G15170, AT1G15175, AT1G15180, ABCG35, AT1G15290, AT1G15320, AT1G15330, MBD10, GLYI4, AT1G15420, AT1G15430, BOR4, AT1G15670, AT1G05193, AT1G15730, AT1G15740, AT1G05197,
TPL, AT1G15800, AT1G15810, AT1G05207, LHCB6, AT1G15825, AT1G15830, AT1G05213, NRAMP6, WAKL4, AT1G16290, GAPCP-2, ABA3, AT1G05247, AT1G16630, AT1G05257, UP6, AT1G16740, VHP2;2, AT1G16790, AT1G16850, UBP15, CAT8, ILP1, FUG1,
JAZ5, LOX3, EER4, TRFL3, AT1G17500, AT1G17545, HAB2, AT1G17600, AT1G17615, NOF1, PRA1.F1, CSTF77, AT1G05337, ABCG11, AT1G05373, AT1G18070, AT1G18090, EBS5, AT1G18270, AT1G18280, AT1G18310, AT1G18320, EPR1, AT1G18360, BEE1,
AT1G18460, AT1G18550, AT1G18560, AT1G18610, IBS1, MYB47, AT1G18740, AT1G18770, AT1G18773, AT1G18820, AT1G18830, ICS2, AT1G18900, AT1G18940, AT1G18990, AT1G19000, AT1G19060, AT1G19070, TTN10, AT1G19110, AT1G19140, Lhca6, AT1G05473, JAZ1, AT1G19210,
ARF19, AT1G05483, AT1G05487, AT1G19230, AT1G19310, BES1, AT1G19373, AT1G19376, AT1G19380, AT1G19460, AT1G19490, AT1G19530, AT1G19650, AT1G19660, CLH1, AT1G19680, AT1G05507, BEL10, AT1G19710, AT1G19720, PUP14, AT1G19840, AT1G19860, iqd32, AT1G19880,
MGH3, AT1G05527, AT1G20070, AT1G20170, AT1G20180, AT1G20225, AT1G20230, DRT112, TIM17-1, ERD10, AT1G20460, AT1G20480, OPCL1, AT1G20515, HMGB3, AT1G20770, SAUL1, AT1G20816, AT1G20823, AT1G20870, AT1G20875, AT1G20890, CDKB2;2, AT1G20970, AT1G05617,
AT1G21050, AT1G05653, AT1G21326, AT1G21400, SKP2A, AT1G21440, AT1G21510, AT1G21590, AT1G21680, EMB1968, PDIL1-1, AT1G21770, AT1G21780, AT1G21790, p24delta5, AT1G21920, AT1G21950, TGA3, AT1G22160, MBD8, AT1G22320, UGT85A2, UGT85A5, UGT85A3, AT1G22403,
AT1G05747, AT1G05757, AT1G22510, AT1G22600, MYB3, A/N-InvD, AT1G22660, SUC2, GI, AT1G22850, AT1G22860, AT1G22930, TH1, LPR1, FRO3, AT1G23070, GGT1, AT1G23440, PERK12, SRO2, AT1G23710, AOR, AT1G23750, RSZ21, AT1G05847,
AT1G23995, AT1G24130, AT1G05863, EMB2421, AT1G24530, AT1G24600, AT1G25275, AT1G25400, AT1G25510, AT1G25520, AT1G25570, AT1G26270, AT1G26665, VTI1B, AT1G26690, AT1G26790, AT1G26900, RPL10B, AT1G27000, AT1G27050, AT1G27150, NTF2A, HK3, AT1G27330, AT1G27350,
AT1G27470, AT1G27480, IRX9-L, SAT32, ATCSA-1, AT1G27930, AT1G27990, AT1G28280, DYL1, LCR31, ERF11, AT1G28395, AT1G28530, AT1G28540, AT1G28660, AT1G28680, NUDX15, AT1G29000, AT1G29060, AT1G29310, ERD2, COR314-TM2, COR413IM1, CAB2, CAB1,
NUDX25, PDH-E1 BETA, AT1G30130, AT1G30320, AT1G30430, AT1G30515, AAE14, EMB2279, AT1G30630, AT1G30640, AT1G30660, AT1G06373, PUP4, AT1G30860, AT1G31040, AT1G31150, AK-HSDH I, AT1G31240, AT1G31243, AGO3, AT1G31410, FEI1, NFD4, SGR2, ECS1,
AT1G31790, CYP97A3, BRX, AT1G06473, AT1G06483, PRK, AT1G32127, IWS1, AT1G06527, AT1G06533, MKK10, HSFA1D, PRS2, AT1G32410, FdC2, AtLEA4-1, MYC2, CID11, NAC13, GBSS1, GTL1, AT1G33250, AT1G33590, AT1G33600, AT1G33610,
AT1G33970, UPF3, AT1G34420, AT1G34630, CINV1, ANNAT1, AT1G35780, AT1G36622, AT1G42440, BZIP60, LCV2, RAP2.6, AT1G43580, AT1G07177, AT1G43610, FBP, AT1G43690, AT1G07197, AT1G44000, AT1G07237, AT1G44080, CYCA1;1, ALDH3H1, CH1, PUP11,
Lhca5, AT1G46554, RD21A, AT1G47130, AT1G07323, AT1G07347, AT1G47310, AT1G47530, SERPIN1, AT1G47970, AT1G47980, AT1G07463, KU80, AT1G07467, AT1G07477, DGAT3, AGO1, HON5, AT1G48745, AT1G48830, AT1G48840, NUC-L1, AT1G48953, AT1G48960, AT1G49000,
AT1G49032, AT1G49330, AT1G49420, AT1G49450, AT1G49580, AT1G07573, CXE5, NQR, AT1G49680, FUT12, AT1G49730, AT1G49830, AT1G49832, AT1G49870, AT1G49900, BUB3.2, AT1G49952, AT1G07603, AT1G50000, TUA2, AT1G50020, NTMC2T5.1, AT1G50270, AT1G50450, AT1G50575,
AT1G50580, AT1G50732, AT1G51130, FBH3, AT1G51200, AT1G07733, AT1G07737, AT1G51400, AT1G51402, AT1G51430, Y14, 4CL1, DOF1, AT1G07773, AT1G52000, AT1G07787, AT1G52220, PSAH2, AT1G07803, AT1G52325, AT1G52330, AT1G52342, AT1G52343, AT1G52347, AT1G52540,
AT1G52565, AT1G52590, AT1G52600, AT1G52615, AT1G52618, IAA6, AT1G52855, AT1G07843, NAC019, AT1G52905, AT1G53025, SPA4, AT1G53163, AT1G07873, ERF8, AT1G53340, AT1G53400, AT1G53460, MSL4, AT1G53560, AT1G53620, MSRB1, RPT1A, AT1G53790, AT1G53800,
PME2, PME1, AT1G54050, ASIL1, AT1G54095, ALDH7B4, AT1G54110, RSH3, AT1G07947, BRX-LIKE3, AT1G54200, AT1G54740, TLP18.3, AT1G54840, AT1G54850, FRUCT5, AT1G55140, RH20, AT1G55152, AT1G55160, AT1G55210, AT1G55265, AT1G55340, AT1G55365, NDF5,
AT1G55450, AT1G55460, ZKT, BCDH BETA1, TBP2, AT1G55525, AT1G55530, AT1G55550, LAS, PSAG, AT1G55673, AT1G55675, AT1G55690, AT1G55805, UKL3, AT1G55820, NAC1, AT1G56040, AT1G56045, AT1G56080, AT1G56085, AT1G56165, NF-YC2, AT1G56220, SAR1B,
CRT1a, GolS2, AT1G56660, AT1G57540, AT1G57600, Cand1, AT1G58110, BCA6, RLP9, MSL3, EMB1674, AT1G58265, ZW9, AT1G08213, AT1G08217, ZF14, RXW8, AT1G08257, CW9, AT1G59910, PUB19, AT1G60200, AT1G60380, ARPC3, FED A,
NAC025, FBS1, AT1G61370, LHCA3, AT1G61780, AT1G61790, AT1G61795, AT1G08437, BGLU46, APR2, AT1G62305, AT1G62310, AT1G62370, AT1G62420, AT1G08553, ANAC026, BETA-VPE, NG1, SCO1, AT1G62780, AT1G62790, AT1G08573, CuAO1, AT1G62870, AT1G63240,
AT1G63290, AT1G63860, AT1G63880, DAL1, AT1G64050, AT1G64065, MAKR2, AT1G64150, VHA-E3, AT1G64210, AT1G64385, RHD1, AT1G64460, ENODL8, Hrd1B, ECI1, AT1G65830, FMO GS-OX1, AT1G65870, AT1G66130, CMPG1, RGL1, AT1G08867, AT1G66930, ZFP6,
AT1G08883, TRM22, DIN9, RBCS1A, LINC1, AT1G67300, AT1G67310, AT1G67480, AT1G67510, AT1G67590, AT1G67700, AT1G67785, AT1G67792, SUFE2, AT1G67880, AT1G67910, AT1G67920, POD1, HPR, ATTPS6, FKF1, AT1G68140, BBX27, AT1G08973, AT1G68300,
AE7, AT1G68440, IPT1, AT1G68470, LBD42, KCS6, AT1G08993, AT1G68620, AT1G68650, AT1G68670, AT1G09007, bZIP, MGP3, AT1G69000, BIM2, AT1G69085, AT1G09047, RPK1, PDCB4, WRKY57, CM3, AT1G09057, AT1G69450, AT1G69460, AT1G69470,
AT1G69480, AT1G09063, EXPA1, AT1G69570, ZFHD1, SBH1, AT1G69800, AMY3, AT1G69890, PP2A, AT1G70000, AT1G70160, AT1G70200, AT1G70209, CYCD1;1, TBL27, AT1G70280, AT1G70480, ARFA1D, AT1G70590, MIR777, AT1G70650, CLO4, AT1G70750, AT1G09197,
AT1G70780, AT1G70949, AT1G70950, AT1G71000, AT1G09217, AT1G71020, AT1G71080, AT1G71090, CSN5B, GDPD4, AT1G71350, U5.12, SOL1, CK1, AT1G71710, PAB5, AT1G71840, SUC1, SUC5, AT1G09277, AT1G09283, ABCG25, AT1G71980, AT1G72020, AT1G72030,
dNK, TFIIIA, AT1G72100, AT1G72190, AT1G72200, ERO1, PSY1R, AT1G72410, AT1G09307, JAZ6, AT1G72510, AT1G09333, TRFL6, AT1G72760, HAB1, AT1G72820, NF-YA3, AT1G09363, AT1G73020, VPS46.2, AT1G73050, LPA3, PEPR1, AT1G73120, AT1G73130,
GTE3, AT1G73160, AT1G73170, AT1G73210, AT1G73390, AT1G73480, AT1G73560, AT1G73570, AT1G09393, AT1G09397, AT1G73600, MPK15, MIR159a, AT1G73740, AT1G09417, AT1G73875, AT1G73885, AT1G73920, AT1G73980, SPPA, MYB122, AT1G74120, AT1G74130, AT1G09423, RLP14,
AT1G09427, RLP16, AT1G74205, GDPD5, HSP101, AT1G74320, AT1G09447, FUT3, AT1G74450, MYB31, AT1G09493, GASA6, EDS16, AT1G09513, AT1G74730, CPK30, AT1G74770, AT1G74780, AT1G74800, BOR5, AT1G74840, PTAC2, AT1G74860, NdhO, AT1G74929,
ORA47, TIFY10B, AT1G75090, JAC1, AT1G09537, AT1G75170, AT1G75370, BBD1, UBC16, AT1G09557, CKX5, AT1G75490, AT1G75530, AT1G75590, AT1G75600, AT1G75620, AT1G75730, AT1G75770, AT1G76020, VAB1, PETE1, ERD14, AT1G76240, AT1G76380, PUB43,
ATL8, AT1G76440, AT1G76450, CDKB2;1, CP12-3, AT1G76570, AT1G76670, AT1G76878, AT1G09697, SKP2B, ADH1, AT1G77200, AT1G77250, AT1G77280, APPR6, AT1G77370, AT1G09733, NAC032, AT1G77480, TAPX, AT1G77500, PDIL1-2, AT1G77680, AT1G77682, AT1G77780,
AT1G77800, AT1G77810, AT1G77815, AT1G77855, SULTR1;2, AT1G09773, AT1G78040, AT1G78070, RAP2.4, AT1G78140, AT1G78150, AT1G78172, AT1G78210, AT1G09793, AT1G78230, AT1G78250, UGT85A4, AT1G78280, AT1G09803, GRF2, SPS1, LZF1, MSL6, GGH2, TBL42,
AT1G78790, AT1G78840, AT1G78850, AT1G78995, PSBR, AT1G79060, BRG2, AT1G79150, ECT8, NUA, AT1G79290, AT1G79300, MC7, MC4, EMB1135, CYP79C1, OCT5, ALDH5F1, ALIS5, AT1G79510, AT1G79520, AT1G79529, GAPCP-1, AT1G79630, NADP-ME4,
DTA4, FHY1, ENODL7, TMM, CBSX4, AT1G80440, NHO1, AT1G80530, AT1G80550, AT1G80555, IMD2, AT1G80570, AT1G80610, AT1G80620, AT1G09987, AT1G80850, RHA2B, AT2G01300, AT2G01310, At17.1, PIN4, AT2G01422, HB17, PAHX, AT2G01580,
CRR3, PDLP6, WOL, AT2G01900, AT2G01913, PQL3, AT2G01920, TET14, TOM3, PLPB, AT2G02780, APK2B, AT2G04335, AT2G03020, AT2G03040, SPP, AT2G03280, AT2G03290, WRKY3, MGT3, AT2G03630, AT2G04535, AT2G03700, AT2G03810, NMD3,
AT2G03823, PI4K GAMMA 7, AT2G04100, LACS8, IBR5, LHCB2.2, AT2G05160, AT2G05786, AT2G05790, AT2G06025, PSBX, AT2G07000, CAS1, AT2G05075, AT2G09970, AT2G09990, AT2G12400, AGT, CALS5, ALDH6B2, AGL44, AT2G06085, AT2G14247, VSR3, AT2G06225,
AT2G14775, AT2G14878, AGP9, FUT4, UGT73B5, LCR10, AT2G15555, AT2G15695, AT2G15950, AT2G15960, COR413-PM1, AT2G16230, AT2G16240, AT2G16245, AT2G06615, AT2G16340, AT2G16365, BLH7, ROC3, TOC132, AT2G16750, UBC23, AT2G17300, RHA3A, AT2G06945,
AT2G06955, HMGB4, cPT1, AT2G17590, STY8, ERD7, AT2G17845, AT2G17850, AT2G17880, TAF14, HIS1-3, MPK7, AT2G18193, PPa2, AT2G18240, AT2G18340, HB24, AT2G18360, SDH1-2, LCV3, AT2G18540, AT2G18560, TPS11, AT2G18735, AT2G18740,
AT2G18860, AT2G18876, AT2G18969, AT2G19180, AT2G19210, AT2G19400, TET2, AT2G19700, AT2G19710, MIOX2, AT2G19802, LCR60, AT2G20250, PSAE-2, MUR3, AT2G20390, AT2G20400, AT2G20670, AT2G20780, AT2G20784, PSB29, MCM10, SYTA, GRP2B, AT2G21300,
FBA1, VHA-A2, AT2G21430, AT2G21500, AT2G21520, AT2G21570, AT2G21720, AT2G21780, AT2G21820, AT2G21830, SKIP6, AT2G21960, SEP2, RKP, AT2G22080, TPPE, MIPS2, AT2G22241, RIBA2, AGP2, AT2G07585, AT2G07595, AT2G22482, AT2G22590, NAI1,
AT2G22790, AT2G22820, AT2G22821, AT2G07850, bZIP6, AT2G22930, AT2G23118, AT2G23120, NRAMP3, GH3.3, AT2G23321, AT2G23370, CLF, ICK1, XLG1, AT2G07940, RTNLB13, YCF37, AT2G23672, AT2G23690, BLH4, AT2G23790, CNGC6, AT2G23985, ENODL11,
AT2G24020, ASG1, AT2G24130, HHP3, AT2G07975, AT2G07985, AT2G07990, AT2G07995, AT2G24280, AT2G08025, AT2G24360, AT2G24410, AT2G24420, AT2G24440, AT2G24550, AT2G24580, AT2G24625, CIPK16, SDF2, CYP82F1, AT2G25430, AT2G25460, AT2G25520, AT2G25770, ELF3,
ALPHA-VPE, AT2G25964, AT2G26110, PEX10, AT2G26355, AT2G26515, WEB1, AT2G26690, AT2G26692, ABCG32, AT2G27080, AT2G27180, AT2G27330, AT2G27340, OTLD1, AT2G27420, AT2G27500, AT2G27590, SKD1, CYP94C1, AT2G27940, AT2G27950, AT2G28200, AT2G08255, NCRK,
AT2G28400, AT2G28725, AT2G28730, HIS4, AT2G28780, ALB3, CXIP4, AT2G28920, AT2G28940, AT2G29070, GSTU1, AT2G29500, AT2G29510, TIM10, RPC14, TUB7, ENOC, AT2G29620, AT2G29628, THIC, AT2G29679, CDC6, OTP81, AT2G30000, TBL45,
MAPKKK14, AT2G30100, EMB3147, SIP4, AT2G30362, AT2G08395, PSBW, AT2G30600, AT2G30766, AT2G30810, AT2G30820, GSTF10, AT2G30945, AT2G31005, AT2G31010, AT2G31130, ERF15, CDT1A, AT2G31580, AT2G31585, AT2G31790, AT2G31820, AT2G31940, CYS2, AT2G31981,
AT2G32020, PUR ALPHA-1, AT2G32090, AT2G32240, AT2G32315, AT2G32320, AT2G32415, MAPKKK17, AP4.3A, ATP3, RLP26, AT2G33180, XID, AT2G33250, AT2G33350, RD20, CPL3, AT2G33585, CRL1, AT2G33630, AT2G33640, AT2G33685, PP2CG1, PHO2, AT2G08635,
AT2G33845, AT2G34160, AT2G34250, LHB1B2, LHB1B1, AT2G34450, AT2G34460, CCP1, AT2G34590, AT2G34610, AT2G34620, AT2G34655, AT2G34985, AT2G34990, AT2G08710, AT2G35170, AT2G35250, AT2G35260, AT2G35290, FEI2, MOR1, CSLA07, AT2G08750, AT2G35680, ACX5,
SAMTL, AT2G08775, AT2G35880, AT2G35910, PUB23, EDA12, AT2G36026, AT2G36030, ABS2, AT2G36200, AT2G08780, ABI5, AT2G36280, AT2G36350, ABCG34, SBE2.1, TRM27, LOS2, AT2G36540, AT2G36550, AT2G36580, AT2G36630, AT2G36670, GAMMA-TIP, GSL8,
AT2G36860, AT2G08845, TKI1, TRFL8, NF-YB8, AT2G37130, AT2G37240, ADK, AT2G37290, AT2G37370, UMAMIT13, AT2G37470, AS1, AT2G37650, AT2G37660, TBL15, AT2G37750, AKR4C8, AT2G37880, AT2G38000, AT2G38025, AT2G38030, CAC3, DET2, PHT4;2,
AT2G08935, AT2G08955, MIR390a, AT2G38465, CIPK22, LTP2, AT2G08970, AT2G38600, AT2G38610, AT2G38740, HTA8, AT2G38820, AT2G38905, AT2G08990, EMB2799, AT2G39170, ATATH8, AT2G09015, AT2G09020, AT2G39280, PGP1, ABCG1, AT2G39420, MTP11, RPL23AA,
ACR9, AT2G09060, AT2G09065, AT2G09070, AT2G09075, AT2G39710, RCA, P5CS1, AT2G39865, AT2G39870, AT2G39950, AT2G39980, LHCB4.3, AT2G40120, GEA6, FER4, AT2G40310, PYL6, DREB2C, AT2G40400, AT2G40430, HEME2, ETG1, AT2G40600, AT2G40640,
RHC1A, AT2G40860, CYSA, UMAMIT11, MYBC1, CAMBP25, AT2G41082, AT2G41090, AT2G09220, TCH3, BHLH100, AT2G41250, M10, AT2G09250, AT2G41312, WIH2, ERD15, GPT, AT2G09305, AT2G41710, AT2G41760, AT2G41790, AT2G41810, AT2G41870, AT2G09315,
OXS2, AT2G41990, AT2G42140, AT2G42220, AT2G09355, AT2G09360, AT2G42290, AT2G42300, AT2G42350, AT2G42360, BZIP34, AT2G42490, AT2G09380, AT2G42640, AT2G42650, AT2G42750, CSY3, AT2G09405, PAR1, MPK20, AT2G42885, AT2G42900, AT2G42910, AT2G42970, AT2G42975,
PIF4, PAO2, AT2G43120, AT2G43240, AT2G43320, INT1, AT2G43390, ETFQO, AT2G43480, AT2G43540, AT2G43550, SSI2, ARL, AT2G44130, EML4, PEN2, AT2G44600, AT2G09535, AT2G44660, AT2G44770, DAD1, AT2G09585, AT2G09590, AT2G44920, AT2G44940,
AT2G44970, CCD7, EMB2766, AT2G45040, SEC61 BETA, AT2G45100, EXPB4, AT2G45120, ATG8E, SAUR36, AT2G45290, AT2G45300, AT2G09605, AT2G45360, BEN1, LBD18, DHDPS2, FLA8, GRF9, AT2G45590, AT2G45610, AT2G45630, AT2G45720, AT2G45730, PEX11D,
AT2G45820, AT2G45840, BAM7, ROPGEF4, AT2G45910, AT2G46000, BRM, AT2G46170, ABIL1, AT2G46290, AT2G46300, AT2G46308, CRF5, PI4K GAMMA 4, AT2G09725, AT2G46520, AT2G46550, AT2G46580, RS31a, AT2G46620, AT2G46630, AT2G46640, AT2G09755, CRK3, AT2G46735,
GulLO2, PRR9, ZAT, PSI-P, DUF4, AT2G46850, AT2G46930, MIR408, PTI1-4, AT2G09825, DUF6, UPB1, AT2G47350, AT2G47370, AT2G47390, CP12-1, MYB12, UNE5, AT2G09915, AT2G09935, AT2G47560, AT2G09945, AT2G47670, AT2G47710, AT2G47720,
GSTF8, NF-YB5, AT2G47890, NET3C, AT2G48000, RKF3, AT2G48020, AT2G48030, AT3G01060, ENODL16, KIN10, AT3G01270, VDAC1, AT3G00995, AT3G01490, LSF1, AT3G01513, AT3G01570, AT3G01572, AT3G01580, AT3G01590, GLCAK, AT3G01740, AT3G01750, AT3G01055,
AT3G01820, AT3G01830, AT3G01850, AT3G01860, AT3G01980, ACR6, AT3G02010, SRG3, KUP3, AT3G02100, AT3G01075, AT3G02120, TMAC2, AT3G02315, AT3G02320, COL2, AT3G02390, AT3G02400, ICME-LIKE2, SAMDC, RAD23C, LBD41, MEE31, STE1, PFA-DSP3,
AT3G01225, MCC1, HSFA1E, AT3G03150, AT3G03160, AT3G03170, UGP1, AT3G03440, CHAT, AT3G03550, CS26, BGLU25, AT3G03680, UNE7, AT3G03770, AT3G03790, AT3G04000, AT3G04040, NAC046, GAPC1, SEC, AT3G04250, PDLP4, PEX12, DAN1,
WRKY39, IAA16, AT3G04860, CYSD1, ACP1, AT3G05160, ATL6, AT3G05260, RLP31, ALY2, AT3G05390, AT3G05400, AT3G05425, AT3G05430, CPA, AT3G01665, AT3G01675, U1.7, AT3G05700, SYP43, AT3G05746, TRM6, AIF1, INVH, AT3G05830,
AT3G05835, ATSK12, RCI2B, AT3G05980, AT3G06150, AT3G06160, AT3G06470, A/N-InvC, AT3G06520, PAPS3, AT3G06570, AT3G06590, ACLB-1, AT3G66652, AGL91, AT3G36659, AT3G06670, AT3G06750, AT3G01895, AT3G06780, BRCC36B, AT3G06840, BCE2, AT3G06868, AT3G06890,
AT3G06895, U4.2, AT3G07010, AT3G07090, AT3G01935, AT3G07120, AT3G07150, AT3G07255, AT3G07260, AIR12, AT3G07470, AT3G07480, AT3G01995, AT3G07510, COL9, p24beta2, AT3G07730, OBE1, AT3G07940, AT3G08630, AT3G08636, AT3G08640, AT3G08650, AT3G08670, S6K2,
PK1, ATSIK, AT3G08780, AT3G08790, AT3G08890, LHCB4.2, AT3G08960, ATERDJ3A, AT3G08990, AT3G09100, AT3G09140, HY2, PYK10, AT3G09470, AT3G09480, AT3G09490, EXO70H3, AT3G09540, AT3G09550, AT3G09595, RVE8, MCM8, AT3G09670, AT3G09690, AT3G10015,
AT3G10020, AT3G10195, AT3G10200, AT3G10250, AT3G10290, AT3G10300, AT3G10330, SCPL49, AT3G10415, SPD1, NAC053, NAP7, AT3G10680, AT3G10815, AT3G10820, AT3G10915, MSD1, SAG20, DREB2B, AT3G11395, PRA1.A3, AT3G11560, DGD1, FLA18, AT3G11770,
AT3G11780, AT3G11800, PUB24, AT3G11850, ANT1, UBP13, FAD2, scpl17, AT3G12210, BUG22, AT3G12320, ARP5, AT3G12385, AT3G12390, AT3G12470, NF-YC11, AT3G02535, AT3G12510, TRFL9, AT3G12590, NUDT16, emb2742, AT3G02605, AT3G12970, AT3G12977,
AT3G13040, AT3G13130, ATSPO11-1, AT3G13275, AT3G13310, AT3G13335, AT3G13340, WIP3, AT3G13430, TBP1, DIN4, AT3G13510, FUS9, AT3G13600, AT3G13670, PRA8, MIR823, AT3G13740, ATBFRUCT1, RHD3, AT3G13880, AT3G13980, AT3G02825, NF-YA6, AT3G14067,
CAX9, AT3G14075, LSM1B, AT3G02855, HAOX1, AT3G14140, HAOX2, AT3G14160, AT3G14172, ASIL2, AT3G14185, AT3G02895, GLIP4, AT3G14330, AT3G14340, AT3G14360, NCED3, NTMC2T6.2, AT3G14595, CYP72A15, AT3G14840, TBL41, AT3G14870, AT3G14890, HEME1,
DJ1A, AT3G15090, AT3G15200, AT3G03055, AT3G03065, AT3G15220, AT3G15240, AT3G15250, AT3G15251, AT3G15280, AT3G15290, AT3G15351, AT3G15356, AT3G15357, AT3G15420, AT3G15430, NAC3, NAC2, AT3G15520, IAA19, AT3G15548, AT3G15550, AT3G15630, AT3G15635, MBD11,
NAI2, AT3G15980, PDX1.2, PDIL1-6, AT3G16117, AT3G16120, PSAH-1, AT3G16160, AAE13, AT3G16175, AT3G03225, JR1, MPPalpha, AT3G16510, SWEET16, AT3G16700, AT3G16800, AT3G16840, AT3G16850, AAE7, AT3G16940, AT3G16990, UBC32, HCF107, AT3G03455,
AT3G17250, AT3G17365, AT3G17370, RPL3P, CRSH, YSL5, AT3G17680, CNGC19, PAP17, AT3G17800, PYD1, JAZ3, HON4, BGLU44, AT3G03635, AT3G18170, BTS, AT3G18350, AT3G18360, AT3G18362, AT3G03725, AT3G03735, WNK6, LPAT5, AT3G18860,
Tic62, AT3G18915, AT3G18930, AT3G18950, MEF20, ETP1, AT3G19030, AT3G19100, PREP1, PARC6, AT3G19274, AT3G19340, MPC, AT3G19390, AT3G19540, PUT5, AT3G19560, BUB3.1, AT3G19595, AT3G19920, AT3G19970, AT3G20170, PUM5, AT3G20300, AT3G20340,
CPK9, DDL, AT3G20555, AT3G20640, AT3G03975, AT3G20680, AT3G20710, AT3G20720, EIN3, AT3G20820, AT3G20898, AT3G20900, PSBTN, RBL, BBX32, 4CL5, GLTP3, UGT84A2, AT3G21600, AT3G21620, AT3G21670, ICL, UGT71B6, AT3G21781, CYCP2;1,
AT3G22100, IQD5, POP2, AOX1A, AT3G22440, AT3G22670, ELIP1, AT3G22845, DMC1, APS1, AT3G22910, AT3G22970, IAA7, AT3G23080, TDR1, EDA6, AT3G23480, AT3G04475, AT3G04495, KINESIN-12B, AT3G23700, Tic22-III, AT3G04595, GAE6, BAM1,
BLI, HSP60, GATA1, AT3G24093, AT3G24100, GR1, NCED6, AT3G24240, VRN5, AT3G04685, MSH7, MBF1C, ALDH2C4, HSFC1, AT3G04775, AT3G24612, AT3G24614, AT3G24615, TRM34, AT3G04815, AT3G24780, AT3G24840, AT3G24929, FaTA, AT3G25160,
AT3G25400, AFH1, GLYR1, LAG1, AT3G25640, AT3G25700, AT3G25840, AT3G25880, NIMIN-2, AT3G26000, AT3G04995, AT3G26135, AT3G26147, CYP71B23, AT3G26440, AT3G05045, AT3G26560, PES2, SKL1, AT3G26910, AT3G26935, YSL6, AT3G27025, AT3G27090, AT3G27210,
AT3G27330, AT3G27360, SDH2-1, SGF29a, AT3G27470, AT3G27540, AT3G27680, LHCB2.3, AT3G27770, AT3G27809, MYB21, AT3G27870, KLCR2, AT3G28430, AT3G28690, AT3G28695, AT3G28700, MYB30, AT3G29033, AT3G29075, AT3G29305, AT3G29310, PHS1, AFP3, MYB121,
AT3G30460, DAYSLEEPER, AT3G42860, AT3G43110, AT3G06615, ZIFL2, AT3G44100, NEK6, NIT1, AT3G44326, AT3G44380, KP1, AT3G44753, AT3G44950, AT3G45040, AT3G45050, AT3G45230, AT3G45310, TET3, AT3G45730, PHOT1, AT3G45820, AT3G45830, AT3G46020, HTB11,
RPS15AD, UXS5, AT3G46450, MBD5, TRFL1, RDUF1, AT3G46630, PCL1, PTAC16, AT3G07545, RABA2c, AT3G47010, AT3G47020, ftsh7, AT3G47080, AT3G47160, PLC8, AT3G07705, AT3G47295, ASN1, AT3G47341, AT3G07765, LHCA4, AT3G47580, PYE,
AT3G47965, EDS1, WNK3, AT3G48390, AT3G48440, AT3G48510, KING1, AT3G48570, CXE12, AT3G48800, AT3G48810, AT3G48820, AT3G48830, AT3G48980, AAE3, AT3G49070, AT3G49140, AT3G49270, NAC062, AT3G49540, ATG13, AT3G49650, ARLA1C, AT3G49930, CYCD3;3,
PEN3, KICP-02, CEJ1, AT3G50290, AT3G50380, OBP1, AT3G08125, AT3G08130, AT3G50690, MIR8167c, GATL2, AT3G50800, AT3G08165, PSBO2, COR413-PM2, AT3G50845, AT3G50850, AT3G50860, AT3G50910, LPPepsilon1, AT3G51000, AT3G51230, F3H, AT3G51250, AT3G08190,
AT3G51360, AT3G51370, AT3G51440, AT3G51470, AT3G51530, AT3G51540, SDR2, IMK2, AT3G51750, ATG2, EM1, G4, CAX3, AT3G51890, SULTR3;1, CAM9, AT3G51980, AT3G51990, NRPB11, AT3G52100, AT3G08230, AT3G52105, AT3G52110, SEX4, AT3G52220,
AT3G52230, AT3G52350, AT3G52360, AT3G52500, OFP6, AT3G52526, AT3G52740, MDAR1, AT3G52990, PP2-A15, AT3G53040, AT3G53170, NodGS, AT3G53380, AT3G53390, AT3G53400, AT3G53470, AT3G53640, AT3G53650, Fes1B, AT3G53830, AT3G53850, AT3G53950, AT3G54000, HCEF1,
AT3G54100, PUMP1, AT3G54130, AT3G54360, AT3G54363, AT3G54366, AT3G08390, AT3G08395, AT3G54440, AT3G08405, AT3G54500, AT3G54510, AT3G54680, PHT1;7, CDT1B, AT3G08415, AT3G54760, AT3G08430, AT3G08435, AT3G54880, LHCA1, PDIL1-3, AT3G08455, AT3G08465, AT3G55410,
AT3G55570, P5CS2, ROPGEF6, AT3G55795, SBPASE, EPC1, AT3G55860, AT3G55935, AT3G55940, AT3G56050, AT3G56080, AT3G56085, FER3, AT3G56140, AT3G56160, CAN, AT3G56260, AT3G56270, AT3G56320, AT3G56330, AT3G56350, AT3G56360, AT3G56370, HIT3, AT3G56580,
SIB1, CAM3, AT3G56880, AT3G08785, PSRP5, AT3G56920, AT3G08795, CRD1, AT3G08815, AT3G08825, ARR9, AT3G57060, AT3G57062, AGL16, AT3G57370, AT3G57380, AT3G08925, AT3G57460, SIP2, AT3G57540, NAGK, AT3G57570, AT3G08965, SCE1, AT3G57890,
AT3G09025, AT3G58035, SINAT2, AT3G58060, PDCB5, AT3G58110, AT3G58140, AT3G58440, AT3G58450, AT3G58640, AT3G09145, WRKY69, CSY2, AT3G58760, GAUT15, AT3G58795, PMD1, AT3G58980, IPMI1, PAO3, AT3G09185, PIL6, AT3G59210, PRN, AT3G59340,
AT3G59350, AT3G59470, AT3G59490, AT3G59500, AT3G59580, AT3G59660, AT3G59670, AT3G59765, SK13, AT3G09355, AT3G60110, DL1E, AT3G60200, AT3G60238, AT3G60490, AT3G09425, AT3G09435, AT3G60540, CDS5, ATG8G, AT3G60780, MAP65-4, AT3G60850, AT3G09495, FLA10,
AT3G60910, AT3G60966, CYP76C7, NTMC2T4, LCR52, MYB17, AT3G61260, SK21, SYP73, LHCA2, AT3G61560, SLD1, AT3G61610, AGP20, AT3G61680, AT3G61690, SDG14, AT3G61750, AT3G61755, AT3G61826, AT3G61829, RS31, AT3G61870, AT3G61930, AT3G61960,
AT3G62060, PIL2, IAA30, AT3G62110, AT3G62120, LCD, ABCB21, AT3G62260, AT3G09815, AT3G62590, ATERDJ3B, AT3G09825, AT3G09835, AT3G62615, AT3G62630, AT3G62640, AT3G62695, ABCC14, AT3G62710, XT1, ATGSTF13, AT3G62940, AT3G62970, TIR1, EDL3,
AT3G63070, OEP6, FAP1, AT3G63210, BIL4, AT3G63340, AT-HSFA7B, TRM5, AT3G63460, scpl40, BRCA2(IV), AT4G00170, EDA8, AT4G03555, AT4G03575, AT4G03585, ANTR2, GPAT8, BAM2, AT4G00530, NAD-ME2, AT4G00580, AT4G03665, KEA2, FRI,
AT4G00700, AT4G00750, AT4G00810, AT4G00840, GIF3, AT4G00990, AT4G03805, AT4G03815, PYL7, AT4G03845, TROL, AT4G01280, AT4G01400, AT4G01410, AT4G01460, NTM1, NAC069, AT4G01575, AT4G01610, AT4G01670, AT4G01671, AT4G03955, WRKY47, AGY1, KCO5
